nucleolus (GO:0005730)
Caenorhabditis elegans, WormEnrichr library GO Cellular Component 2018

Set type: genes annotated to a Gene Ontology cellular component

Genes (96):
- C49H3.3 (UPF0642 protein YBL028C)
- frg-1 (Protein FRG1 homolog)
- Y54E10A.10 (Ribosome production factor 2 homolog)
- F37A4.2 (PRKRIP1 family protein)
- utp-14 (Small-subunit processome)
- set-29 (SET domain-containing protein)
- cep-1 (Transcription factor cep-1)
- rrp-8 (Ribosomal RNA-processing protein 8)
- xrn-2 (5'-3' exoribonuclease 2 homolog)
- elof-1 (Transcription elongation factor 1 homolog)
- pro-3 (Protein SDA1 homolog)
- K04C2.2 (DNA polymerase V)
- him-6 (RecQ-like DNA helicase blm-1)
- crn-4 (3'-5' exonuclease crn-4)
- let-756 (Protein let-756)
- F10E7.5 (Ribosome assembly factor mrt4)
- adr-2 (Double-stranded RNA-specific adenosine deaminase adr-2)
- H06I04.3 (Putative rRNA methyltransferase;rRNA methyltransferase)
- byn-1 (Cell adhesion protein byn-1)
- nxf-1 (Nuclear RNA export factor 1)
- hil-1 (Histone H1.X)
- wdr-46 (WD repeat-containing protein 46)
- utp-20 (DRIM domain-containing protein)
- rbd-1 (RRM domain-containing protein)
- cdc-6 (Cell division control protein)
- gld-4 (Poly(A) RNA polymerase gld-4)
- rps-13 (Small ribosomal subunit protein uS15)
- smg-4 (UPF3 domain-containing protein)
- Y41C4A.9 (Digestive organ expansion factor homolog)
- rha-1 (ATP-dependent RNA helicase A;RNA helicase)
- dxbp-1 (DNA/RNA-binding protein Kin17 WH-like domain-containing protein)
- gldi-11 (Ribosomal RNA-processing protein 14/surfeit locus protein 6 C-terminal domain-containing protein;SURF6 homolog gldi-11)
- T22H9.1 (rRNA biogenesis protein RRP36)
- lsm-6 (U6 snRNA-associated Sm-like protein LSm6)
- nol-6 (Nucleolar protein 6)
- T20B12.3 (nucleolar complex associated 4)
- top-1 (DNA topoisomerase 1)
- ZK1127.5 (putative RNA 3'-terminal phosphate cyclase-like protein)
- F30A10.9 (PIN domain-containing protein)
- fib-1 (rRNA 2'-O-methyltransferase fibrillarin)
- sel-10 (F-box/WD repeat-containing protein sel-10)
- nol-10 (NUC153 domain-containing protein)
- pro-2 (Nucleolar complex protein 2 homolog)
- aatf-1 (Protein BFR2)
- exos-4.2 (Exoribonuclease phosphorolytic domain-containing protein)
- paxt-1 (Partner of xrn-2 protein 1)
- crn-5 (Exosome complex component RRP46 homolog)
- W04C9.4 (uncharacterized protein)
- vps-34 (Phosphatidylinositol 3-kinase catalytic subunit type 3)
- utp-11 (putative U3 small nucleolar RNA-associated protein 11)
- rsd-2 (AF-9 ANC1 homology domain-containing protein;RSD-2 domain-containing protein)
- nog-1 (Nucleolar GTP-binding protein 1)
- emg-1 (Ribosomal RNA small subunit methyltransferase nep-1)
- nsun-5 (26S rRNA (cytosine-C(5))-methyltransferase nsun-5)
- C27F2.4 (Methyltransferase BUD23)
- szy-20 (SUZ domain-containing protein;Suppressor of zyg-1 protein 20)
- tag-151 (Pre-rRNA-processing protein TSR1 homolog)
- C43E11.9 (60S ribosome subunit biogenesis protein NIP7 homolog)
- M02B7.2 (Exonuclease domain-containing protein)
- nst-1 (Guanine nucleotide-binding protein-like 3 homolog)
- Y40B1B.7 (Coiled-coil domain-containing protein 86)
- puf-12 (Pumilio domain-containing protein 12)
- nath-10 (RNA cytidine acetyltransferase)
- K12H4.3 (Ribosome biogenesis protein BRX1 homolog)
- rpoa-2 (DNA-directed RNA polymerase I subunit RPA2 homolog)
- ZK795.3 (Brix domain-containing protein ZK795.3)
- sart-3 (Spliceosome associated factor 3, U4/U6 recycling protein)
- exos-4.1 (Putative exosome complex component RRP41)
- tass-1 (Protein FAM32A)
- gldi-1 (NLE domain-containing protein;WD_REPEATS_REGION domain-containing protein)
- let-355 (RNA helicase)
- lpd-2 (LiPid Depleted)
- set-27 (protein-histidine N-methyltransferase)
- smu-2 (Smu-2 suppressor of mec-8 and unc-52 protein)
- C18A3.3 (putative rRNA-processing protein EBP2 homolog)
- rrsr-1 (Ribosome biogenesis regulatory protein homolog)
- mig-32 (Polycomb group RING finger protein 3 homolog mig-32)
- W09C5.1 (Ribosome biogenesis protein NSA2 homolog)
- nol-16 (Nucleolar protein 16)
- nol-14 (Nucleolar protein 14)
- eri-1 (3'-5' exonuclease eri-1)
- C34E10.10 (rRNA-processing protein UTP23 homolog)
- unc-23 (BAG domain-containing protein)
- F44G4.1 (Brix domain-containing protein F44G4.1)
- ngp-1 (Nucleolar GTP-binding protein 2)
- let-716 (rRNA biogenesis protein RRP5)
- rha-2 (Putative ATP-dependent RNA helicase rha-2)
- C16A3.6 (Protein MAK16 homolog)
- cdc-14 (Tyrosine-protein phosphatase cdc-14)
- eif-6 (Eukaryotic translation initiation factor 6)
- ztf-8 (C2H2-type domain-containing protein)
- nsun-1 (26S rRNA (cytosine-C(5))-methyltransferase nsun-1)
- nol-53 (Ribosome biogenesis protein NOP53)
- Y52B11A.10 (MI domain-containing protein)
- dao-5 (Nucleolar protein dao-5)
- R02D3.8 (Exonuclease domain-containing protein)
